Organism: Homo sapiens
Source: Enrichr library ARCHS4 Kinases Coexp
Set type: genes whose expression correlates most with the named gene across public RNA-seq samples
Resource: http://amp.pharm.mssm.edu/archs4

Genes (299):
PES1, MLLT1, TBC1D9B, PPP1R14B, PRR36, SBK1, UBE2O, KMT2B, OBSL1, CBARP, NYAP1, LARP1, NSD2, NT5DC2, ERF, GNB1, RNF40, CHD4, SETD1A, GPSM1, PTOV1, GSK3A, B4GALT2, ADGRB2, TRAF7,
DBN1, PLXNA1, GCN1, ENTR1, TCF3, SPTBN2, TBC1D16, CARM1, APP, GIT1, PRPF19, SDC3, CD276, DYNLL2, TMEM259, PRPF8, MTSS2, GPC1, PHGDH, HCFC1, RP11-958N24.1, VANGL2, SELENON, FKBP10, MAP7D1,
CADM4, KCTD15, HNRNPAB, VARS2, AMOT, PKD1P1, MYBBP1A, ATN1, RAI1, ADAMTS7, PKD1, SF3A2, H1-10, FSCN1, FASN, KHDRBS1, DVL1, FOXC1, SMO, AGAP1, CLUH, HNRNPL, SIN3B, PACS2, FOXK2,
TSC2, ARHGAP33, CBX2, IRS4, PODXL2, ANO8, TMEM184B, B4GALNT4, TNPO2, KHSRP, ACAP3, RANGAP1, DCTN1, ENTREP3, UPF1, UBFD1, CLIP2, DHX30, HDGF, U2AF2, APC2, ILF3, PTPRS, WNK2, WIZ,
NELFB, RAB11FIP3, CCAR2, PTBP1, PTPN23, ATF4, STK25, EIF4G1, SPTAN1, PPP1R26, BCAR1, BRD2, MEN1, INPPL1, SCARF2, STRN4, MICALL1, MDC1, INTS1, UBE2S, AP2A2, PSMD3, UBE2M, FXR2, EHMT2,
LRFN4, KPNB1, NCOR2, EEF2, ARVCF, ATXN2L, DAZAP1, NPDC1, SENP3, PTK7, PCGF2, SKI, NEURL4, CDC42BPB, FZR1, RECQL4, DDR1, FAM168B, WDR6, CHD3, PIP4K2B, SMARCD1, YBX1, BAG6, PTPA,
CTB-50L17.10, LZTS2, JAG2, MAZ, CDC25A, UBQLN4, GANAB, MBD3, PRRC2A, CBS, RING1, TOMM20, GDI1, AP3D1, SYMPK, SREBF2, DUS1L, KLC2, CEP170B, PABPN1, RABL6, MTA1, MTCL2, MPRIP, TONSL,
FOXM1, RNF187, DAB2IP, ARHGAP39, ZNF777, CIC, RPS2, INCENP, ZMYND19, BCOR, SBF1, LMNB2, PLEKHG5, ZNF503, GTF3C1, GPRIN1, MAST2, RP6-24A23.6, PRR12, SF3B2, VARS1, NACC1, MEGF8, MARCKSL1, CELSR3,
PTPRU, SMARCA4, POLRMT, SSRP1, UBA1, ZNF664, CLSTN1, CDH24, SH3GL1, ATP13A2, PLCG1, ZBTB12, PELP1, HNRNPUL1, DLGAP4, ANKRD52, SMG5, CNOT12, CDT1, SRRM2, ZNF282, KLHL17, ARFGAP1, RIMS4, DAG1,
SETD5, EPN1, HS6ST1, SCAF1, TRIM28, ZNF512B, AGAP3, ANKRD13B, BTBD2, THOP1, PEX5, SH3GLB2, PARP1, HOXD11, SRCAP, ZNF629, PTMS, MARK4, FAM219A, ABL1, TTYH3, SYNGAP1, SPINDOC, CTIF, CNOT3,
LRP3, FUS, DPYSL3, KDM5C, INO80E, POLE, RCOR2, ZDHHC8, ATAD3A, SMPD4, TMEM132A, SGSM2, LSM14B, USP5, CDC42EP1, ICMT, SAMD4B, DVL3, FAM171A2, SNAPC4, CHERP, SYDE1, ZNF598, ADGRL1, KIF7,
RAC3, ZNF703, CELSR2, PIK3R2, FBRSL1, FBXL19, LLGL1, CAD, GALNT2, CDK16, ZNF768, SNRNP70, RCC2, SCRIB, HOXD13, NLGN2, TCOF1, SIX5, ZC3H7B, TAOK2, PIP5K1A, BRSK2, PRKCSH, GOLGA2P7

Set: CSNK1E human kinase ARCHS4 coexpression
